Organism: Rattus norvegicus
Source: Wikipathways, Enrichment Map gene sets

Genes (26):
Cfl2, Pik3r2, Limk1, Ppp1cb, Pak3, Arhgef1, Cyfip1, Rhpn2, Wasl, Rock2, Pip4k2a, Diaph1, Iqgap2, Cit, Tnk2, Rac1, Sh3rf1, Mapk10, Arhgdib, Mybph, Cdc42, Iqgap1, Map3k4, Rps6kb1, Pik3cd,
Pkn1

Pathway: G13 signaling pathway
Identifier: WP520
